# GOBP_RESPONSE_TO_LIPOPROTEIN_PARTICLE

Organism: Mus musculus
Source: MSigDB 2026.2.Mm, GO biological process

response to lipoprotein particle

Members (34):
Cd81, Ces1e, Cd36, Tlr4, Itgb1, Ces1f, Itgb2, Tgfb1, Cd68, Akt1, Cdh13, Apoe, Srebf2, Ces1a, Fcer1g, Hmgcs1, Casr, Mia3, Socs5, Cd9, Trem2, Syk, App, Tlr6, Lpl,
Ldlr, Npc1, Ticam1, Adtrp, Mylip, Myd88, Rxra, Smpd3, Pparg

Exact source: GO:0055094
